Organism: Homo sapiens
Source: Harmonizome dataset GeneSigDB Published Gene Signatures
Set type: PubMedID
Association: gene-PubMedID associations by PubMedID of publication reporting gene signature
Measurement: association by data aggregation

Genes (16):
KLHL24, DLG1, TMEM158, WWTR1, SLC35G2, ATP13A3, GOLGA4, CDV3, SERPINI1, CTDSPL, HEG1, ALCAM, FXR1, MBNL1, PLOD2, KPNA1

Set: 18687136-tableS1
Study: PMID:18687136
Link: http://genesigdb.org/genesigdb/signaturedetail.jsp?signatureId=18687136-tableS1
